Gene list: dilated bile duct
Species: Mus musculus (genes given as human orthologs)
Database: Harmonizome dataset MPO Gene-Phenotype Associations
Description: the luminal space of the bile ducts is increased in volume or area, usually with an increase in contained fluid or bile (Mammalian Phenotype Ontology, MP_0003253)
Link: http://www.informatics.jax.org/searches/Phat.cgi?id=MP:0003253
Set type: phenotype
Association: gene-phenotype associations from phenotyping studies of knockout mice
Measurement: association by various assays depending on phenotype

Genes (7):
ABCB4, BICC1, CYS1, MAP3K14, PKD1, PKD2, PKHD1
